Organism: Homo sapiens
Source: Alliance of Genome Resources disease annotations
Evidence codes: IAGP association of genotype and phenotype; IEA electronic annotation

Associated genes (1):
- ATXN1 (ataxin 1): implicated, IAGP | implicated via orthology, IEA based on Atxn1 (Mmu)

Disease: spinocerebellar ataxia 1
An autosomal dominant cerebellar ataxia that is characterized by ataxia, dysarthria, dysphagia, dystonia and peripheral neuropathy that begins in early adulthood, has material basis in the expanded (CAG)n trinucleotide repeat of ataxin-1 gene on chromosome 6p22.
Identifier: DOID:0050954
Synonyms: ATXN1-RELATED CONDITION; cerebelloparenchymal disorder I; CPD1; Menzel type OPCA; olivopontocerebellar atrophy I; olivopontocerebellar atrophy IV
Parent terms: is a autosomal dominant cerebellar ataxia
